Organism: Mus musculus
Source: miEAA, miRTarBase mature

microRNAs (2):
mmu-miR-541-5p, mmu-miR-758-3p

microRNA set: Xkr7
